Dermatophagoides farinae: curated Gene Ontology annotations
Source: UniProt-GOA
Evidence codes: IDA direct assay; ISS sequence or structural similarity

cytoplasm (cellular component, GO:0005737)
- MAG133 (2-iminobutanoate/2-iminopropanoate deaminase): located in, ISS

extracellular region (cellular component, GO:0005576)
- Q86R84 (Chitinase-like mite allergen Der f 18.0101): located in, ISS

matrix side of mitochondrial inner membrane (cellular component, GO:0099617)
- M9RZ95 (Cytochrome b-c1 complex subunit 7): located in, ISS

respiratory chain complex III (cellular component, GO:0045275)
- M9RZ95: part of, ISS

2-oxobutyrate biosynthetic process (biological process, GO:0046360)
- MAG133: involved in, IDA PMID:27539850

actin filament bundle assembly (biological process, GO:0051017)
- L7UZ85 (Alpha-actinin): involved in, ISS

mitochondrial electron transport, ubiquinol to cytochrome c (biological process, GO:0006122)
- M9RZ95: involved in, ISS

IgE binding (molecular function, GO:0019863)
- L7UZ85: enables, IDA PMID:24324688

actin filament binding (molecular function, GO:0051015)
- L7UZ85: enables, ISS

chitin binding (molecular function, GO:0008061)
- Q86R84: enables, ISS

deaminase activity (molecular function, GO:0019239)
- MAG133: enables, IDA PMID:27539850

protein homodimerization activity (molecular function, GO:0042803)
- B2GM84 (Mite allergen Der f 21.0101): enables, IDA PMID:26527267; enables, IDA PMID:30894561
